sphingolipidosis
Caenorhabditis elegans, Alliance of Genome Resources disease annotations

A lipid storage disease characterized by functional deficiencies in the enzymes needed for lysosomal degradation of sphingolipid substrates.

Identifier: DOID:1927
Synonyms: sphingolipidoses; sphingolipid storage disease; sphingolipid storage diseases
Parent terms: is a Lysosomal Storage Diseases, Nervous System; is a lipid storage disease
Child terms with annotated genes: Farber lipogranulomatosis (2); metachromatic leukodystrophy (3); Krabbe disease (3); Fabry disease (8); Niemann-Pick disease (6); Gaucher's disease (8); gangliosidosis (3); Sulfatidosis (3)
Evidence codes: IEA electronic annotation

Associated genes (6):
- asah-1 (Acid ceramidase subunit beta): implicated via orthology, IEA based on ASAH1 (Hsa)
- asah-2 (putative acid ceramidase): implicated via orthology, IEA based on ASAH1 (Hsa)
- spin-1 (Major facilitator superfamily (MFS) profile domain-containing protein): implicated via orthology, IEA based on spin (Dme)
- spin-2 (Major facilitator superfamily (MFS) profile domain-containing protein): implicated via orthology, IEA based on spin (Dme)
- spin-3 (Major facilitator superfamily (MFS) profile domain-containing protein): implicated via orthology, IEA based on spin (Dme)
- spin-4 (MFS domain-containing protein;Major facilitator superfamily (MFS) profile domain-containing protein): implicated via orthology, IEA based on spin (Dme)

Further genes annotated to more specific terms (27):
- bgal-1 (Beta-galactosidase)
- spp-10 (Saposin B-type domain-containing protein)
- bgal-2 (Glycoside hydrolase 35 catalytic domain-containing protein)
- C29E4.10 (Putative galactocerebrosidase)
- pyk-1 (Pyruvate kinase)
- spp-8 (Saposin B-type domain-containing protein)
- ncr-1 (NPC intracellular cholesterol transporter 1 homolog 1)
- srp-2 (Serpin domain-containing protein)
- asm-2 (Sphingomyelin phosphodiesterase 2)
- acn-1 (Inactive angiotensin-converting enzyme-related protein)
- gba-4 (Putative glucosylceramidase 4)
- daf-12 (Nuclear hormone receptor HR3;Nuclear hormone receptor family member daf-12)
- nhr-48 (Nuclear hormone receptor family member nhr-48;Nuclear receptor domain-containing protein)
- gba-3 (Putative glucosylceramidase 3)
- gba-1 (Putative glucosylceramidase 1)
- ncr-2 (NPC intracellular cholesterol transporter 1 homolog 2)
- srp-7 (Serpin domain-containing protein)
- sul-2 (Sulfatase N-terminal domain-containing protein)
- hex-1 (Beta-hexosaminidase A)
- srp-6 (Serpin domain-containing protein)
- srp-8 (Serpin domain-containing protein)
- heh-1 (Putative protein heh-1)
- gana-1 (Alpha-galactosidase)
- asm-3 (Putative sphingomyelin phosphodiesterase asm-3;Sphingomyelin phosphodiesterase)
- gba-2 (Putative glucosylceramidase 2)
- cht-1 (putative endochitinase)
- asm-1 (Sphingomyelin phosphodiesterase 1)
